# CUX1 (cut like homeobox 1)

Organism: Homo sapiens
Source: ChEA3 tissue library, pancreas
Content: genes co-expressed with the factor in samples of this tissue

Co-expressed genes (300):
CCDC9, PIP5K1C, ZBTB7A, STXBP2, TRIM56, SHKBP1, PTPN18, RNPEPL1, MGLL, BRD3, GMIP, R3HDM2, AKAP13, LPAR5, VSIG2, SH2B2, CTDSP1, TRIOBP, HOOK3, OSBPL5, RESF1, ABTB1, FERMT3, LRCH4, ZC3H13,
NCOR1, IQCE, OPLAH, MNT, STAC3, PRR12, ANKRD9, TJP3, MYO9B, HLA-E, ATP6V0CP1, PSD4, ZBTB7B, MAP2K7, MARK2, SPDYE4, MVP, PIK3C2B, RP11-359B20.1, RP11-759F5.1, RFX1, DNM2, APOBR, PRKCD, FKBP8,
NUMA1, MT-ND5, C22orf46P, CTD-2275D10.2, BTBD2, ROCK1, AXIN1, MYRF, AC005086.3, GAK, ZNF213, MAST3, RARA, RIN3, LIPE, CC2D1A, PCP2, MROH1, TRIM38, ZYX, MGRN1, SNX29P2, HSH2D, ZMYND8, PACS2,
TAOK3, ABHD17A, FGD5, SH2D3A, LGALS9, C9orf50, TECPR1, REXO1, BOD1L1, RBM41, MOB3A, GNAI2, TNRC18, CTA-313A17.5, STAT6, AL691477.1, LFNG, DBNL, SP100, MLKL, DMWD, RIPK3, RABEP2, DGKQ, EXOC3L2,
FZR1, ABO, RPL31P58, EHBP1L1, CABIN1, RSF1, MED25, ANKMY1, IGSF6, PACS1, AC073150.6, MPND, AC007000.10, CTA-313A17.2, RP1-85D24.2, MFNG, MAPK3, IL3RA, EVI5L, CARD11, AC003989.3, SRC, ATXN7L1, CYTH1, CTDSPL,
PML, FUT2, ARHGAP27, ZC3H4, ZNF517, GRK2, DGLUCY, IL17RA, ARHGAP45, MIGA2, TBC1D10B, PCED1B, ROCK2, BRAT1, MLH3, ARID5A, SLC27A3, PTK2B, FAM193A, C6orf132, IDUA, ARRDC2, CARD14, PDE4A, SAFB2,
CSNK1G2, CEP152, PLEKHG1, OGFR, RABL6, ACBD4, MAD1L1, SLC12A9, SIPA1L3, ITGAM, FAXDC2, FUT6, CDC37, CD84, CREBBP, RASA3, RP11-231C14.6, CBLC, TTC7A, GRAMD1A, ZNF526, PLEKHO2, FES, BATF, KCNK6,
OR6L2P, SP110, SLC26A1, MAP1S, IRF9, PTPRE, GAS2L1, BPTF, SPDYE2B, CREB3L1, UBALD1, TEP1, KLF2, RP11-8L18.3, CALCOCO1, NRBP2, POLRMT, KMT2B, FOXC1, TLCD2, DTX2P1, SYTL4, RELB, CYB5R3, TRANK1,
FKBP15, TICAM1, LIME1, ELMO3, BRD4, IKBKGP1, PCSK4, NAA60, RNF31, SLC6A21P, RP5-979D14.1, ALDH3B1, SRCAP, MARCHF2, MT-ATP6, ASPSCR1, NOXA1, ANKRD12, MSLN, MIR1199, MISP, RP11-627K11.3, PNPLA2, SMARCC2, FUT3,
FOXO4, MYO18A, LRRC32, MED15, IRF7, MYH14, CDHR5, TGFB1, ZFP41, SLC26A9, ATRX, CPNE5, TSC22D4, EHMT1, CNTRL, SF3A2, SACK1E, SHROOM1, PFKL, ZNF276, CIC, MAP3K11, ANKRD11, YRDCP1, C5AR1,
ZFC3H1, ARHGEF1, CAPN10, PPM1M, MAVS, SYMPK, OSBP2, CASKIN2, NUTM2G, SBNO2, NCOR2, MXD4, LRFN4, POLM, NOD1, USF2, EPS8L3, ADAP1, CD34, FCHO1, FARP2, MFSD12, RP11-351O1.3, IRF1, ENTPD1,
ZNF865, OR10A2, RDH13, ZFPM1, SLC67A1, TMC4, ABCA7, RGS14, NR1H2, MST1R, RGS3, HLA-F, ZGPAT, SHARPIN, SYNE2, BCL3, SSH3, BICRA, ATG2A, VWF, MT-CO1, HMG20B, SMARCA4, PPP1R13B, DGAT1
